Factor: Q02080 (part 1 of 4)
Species: Homo sapiens
Database: GTRD 20.06
Method: at least one ChIP-seq meta-cluster of the factor in the promoter, -1000 to +100 bp from the transcription start site

Bound genes (9373):
MUS81, EMX1, ZNF721, HMG20B, NFYB, BNIP1, ENSG00000258082, MFF, ENSG00000178882, DGKE, GATAD2A, RP9, CCBE1, ASB10, HAL, TNPO3, SLC11A2, MMP10, SMIM29, RAD21-AS1, EIF1AD, EXOG, TM4SF1-AS1, ATF7-NPFF, PRKCH,
ENSG00000269588, BICD1, STAG3L5P, PTPN12, ENSG00000254450, CLTC, TNFRSF12A, CES1, ERI2, ENSG00000232497, ARPC2, MGAT5, LOC124904917, DNAJC24, AL359237.1, MFHAS1, STAT1, JUP, MCM8-AS1, RPAIN, SP1, LINC03009, RNU6-1081P, LINC01888, GMFG,
CLASP1, LOC100421870, TTC7A, ATG12, PDSS2, GREB1L, ISLR2, AC245052.1, ENSG00000277941, AL354861.2, SPRY2, RERE, OXTR, SATB1, ANKRD33B, SLC22A5, AP001267.1, AL139286.2, EEF1A1, ENSG00000277511, ENSG00000260669, FGD4, ENSG00000279425, RIPOR3, H4C3,
MIR4645, ENSG00000260430, EEFSEC, CHFR, GSR, CCT6B, ZNF333, FOLR2, NXF1, SF1, AC005392.3, CD274, EZH2, CELF6, PRPF39-DT, NONO, EMC7, PIERCE2, RNA5SP492, LINC02608, ELP3, ABCA17P, HIF1AN, KIFBP, LYPD1,
CDH13-AS2, SRF, PRMT7, RPL11, ETV5, CSNK1E, AL359397.1, ENSG00000272053, CKLF-CMTM1, DRC8, PMS2P3, PANK1, RN7SL498P, RTN4R, ENSG00000253924, POU6F2, ATL2, AC010273.2, HSD11B1L, SAC3D1, ERF, TRD-AS1, CASP1, SCUBE2, ENSG00000227508,
PDPN, ZC3H10, DHRS3, CREB3L2, MTUS2, RCAN2, MTFR1, ZCCHC8, DRAP1, PPP6C, MAPKAPK5, H1-5, ENSG00000225984, MARCHF8, LOC101929566, GALNT7-DT, POP7, ARHGEF2-AS2, CD37, TCP1, MRPS10, SNORA14B, ZNF512, TFAM, COPS7B,
SMG7-AS1, SLC25A37, RGS3, IL4I1, RANBP3L, DSTN, PALLD, LPCAT4, XPO1, ETFRF1, SPAG7, SMARCD3, AFF4-DT, PIGG, ZNF195, AP001269.4, H2AC20, RUSC1-AS1, FAM193A, BIN2, SUGP2, AC069503.1, SYNE2, ENSG00000263020, ZNF398,
ENSG00000226659, POLG, KTN1, SUGT1P4-STRA6LP-CCDC180, PTGES2-DT, FGF9, TFPT, FAM120A, PAX5, ENSG00000214900, BNC2, TH2LCRR, ENSG00000263293, MTHFD1L, FIBIN, HIRA, ACP3, PPP1R14B, SLC4A2, SYTL1, UNC119, ZNF771, COX17, PROX1, PVT1,
MLLT6, NRAV, TMEM170A, AC006111.1, USP22, TACC2, ENSG00000238045, ENSG00000205622, CUTC, NR4A1, TMEM198, ENSG00000226200, LINC02205, GZF1, TMPO-AS1, LINC01350, CHD3, TBC1D10B, C1S, TRAV36DV7, PIAS4, AL731577.2, CHMP4C, WDR12, ENSG00000214283,
AP003064.2, IFT22, TENT5C-DT, SIGIRR, EIF2S1, AKTIP, RFC5, NR1D2, MFSD11, PRCC, RNF10, MX1, RRAGC, MIR186, SH3GLB1, RRM2B, ENSG00000256861, RFX2-AS1, NEU4, DIPK1A, TNFRSF10B-AS1, PPTC7, MIR5094, ERAP2, ZMIZ1,
CUTA, RPL26P20, TXNL1, TAF8, GNB2, GNGT2, TXLNG, TCAP, MRPS34, ANKRD13D, MIR9-1, MARK1, METTL1, TMEM62, SUPT20H, MAPK14, PEF1, SCARNA2, MGLL, COQ8B, TMEM242, RC3H2, LIN28B, ECHDC1, C6orf62,
ADORA3, HISLA, DBF4, MS4A6A, AP001267.2, COX10, SYT9-AS1, GABRR1, GRAMD1B, AC076968.1, SLC7A2, LANCL2, ALDH5A1, ZBTB21, PAN2, ENSG00000254119, DENRP4, POLK, CSNK1G3, IGLV8-61, CYP51A1-AS1, SLA, UBN2, FKBP14, PRDX3,
C5orf34, MED29, TESK1, ZNF623, AC010336.1, RABGAP1L-AS1, ENSG00000275386, SSU72-AS1, MYO15A, TM9SF4, ABI3, CBLL1, ANKRD11, ENSG00000235665, IK, DNAAF2, ENSG00000254537, TLE6, ZNHIT6, ENSG00000276805, SNHG31, RBM27-POU4F3, AKAP13, AL161640.1, ATG16L1,
NUP107, SYNE3, CTNNA1, ZNF106, PIP5KL1, PALD1, AC104758.5, ENSG00000259171, SIGLEC17P, SH3RF3, PPP5D1P, UBE2E3, EXD2, AC078777.1, ZNF8-ERVK3-1, COL20A1, AL358790.1, IMPDH1, ARRDC4, IRGQ, SNORD3J, RANGAP1, SIPA1, POC1A, PRKACB,
CDV3, BRD10, EIF3B, MYL5, CARHSP1-DT, ENSG00000267653, RARA, PTCD2, LINC02709, COA1, WAC, COMMD8, FDPSP4, ENSG00000232354, ZBTB35, ENSG00000257355, EIF4G3, MTERF1, LOC101929609, INTS2, TMEM267, ENSG00000248092, HMGB1, PIP4K2A, MRPL9,
CALHM5, PAN3, MIR339, ZMAT5, RBM12, SPINT1-AS1, UBAC2, RNY1, ENSG00000213888, CNIH2, ABRACL, PRKRA, RN7SL381P, IFT74, ATXN7L1, AC016745.2, ENSG00000229228, GHRHR, RAB4B, DONSON, GPN3, MYL4, TMEM51, MIRLET7IHG, ENSG00000119812,
LINC02511, MAP1S, ENSG00000230731, SF3A3, DPH1, CREB1, HSPB8, IL7, TAFA2, LRRK2, RNU6-454P, BMPR1A, ENSG00000253269, ZACN, LOC124900285, ZNF680, FPGT-TNNI3K, AOPEP, KASH5, NSUN7, SLC9A8, SLC16A11, AC021860.1, FOSB, ENSG00000255819,
ENSG00000228293, EEF1AKMT2, RSAD2, DGKH, ZNF674-AS1, RNF130, GALNT10, WDFY1, ACO2, LINC02227, CHCHD3, HSPB6, WIPF2, CAMTA2, Y_RNA, PML, MRPL2P1, ZW10, AC243547.2, UBE2E2, CSKMT, ENSG00000238290, PLEKHA2, ZNF529, RN7SL784P,
IFNAR2-IL10RB, ALG5, KPNA3, AC133065.1, ENSG00000255568, TUBGCP4, PRRT2, NOP10, SZRD1, ENSG00000229338, LOC124900375, EOLA2-DT, DYNLT2, AC113398.2, COA4, NKAIN4, ENSG00000279407, COL28A1, RTN4, EXOSC10, AP001972.4, NMRK1, ZNF790-AS1, TAX1BP1, DET1,
ENSG00000215367, OXNAD1, TM9SF1, PLEKHG2, AVPI1, ENSG00000267827, SMARCC1, HSPBP1, ENSG00000188185, PTEN, NCKAP1L, PKIA, VAPA, CDIPT, ENSG00000278993, LRRC8A, LINC01625, MAIP1, AC009630.2, TIAM1, TRAJ48, ENSG00000259354, CSPG4P13, NFATC4, CYBC1,
MEX3B, AMN, PRSS23, COX7CP3, ENSG00000279619, CCL3-AS1, IFI16, MEF2C, EIF2B4, AL135787.1, GLUL, ENSG00000177738, ERG, ZNF432, TMEM187, ENSG00000229723, LOC124900306, TAB1, AC127024.2, ENSG00000251131, ZNF775, ENSG00000269145, KBTBD4, ELOF1, IER2,
RNU6-588P, DORIP1, KLC1, NTRK1, NDUFA12, OIP5-AS1, LRRFIP2, CASP6, JARID2, TMEM132E, RPL18AP5, SENP1, SNRNP200, MTMR9, AL161937.1, DDX41, ATP1A1-AS1, CA8, CTSA, AC010319.3, LCMT1, UBA2, OSTF1, AC099541.1, GUSBP5,
UBE2N, ENSG00000262691, CNR2, ENSG00000230185, HSD17B12, STAT6, ENSG00000267097, GABARAP, ENSG00000271484, TRIM7, RNF168, YBX3, TRMT44, PSMD5, ENSG00000236208, ZC3H6, BAX, AC004908.2, TSPYL1, AS3MT, ACIN1, ENSG00000242337, CCL4L2, LOC100420298, LTO1,
RBFOX2, LINC01844, TMBIM6, FABP3, PAF1, RNU6-817P, TMEM69, SERTAD2, DTYMK, IGHV3-32, SDC3, ENSG00000268510, AL645608.1, CLCA2, CORO2B, AC073657.1, NDUFA6-DT, ENSG00000254483, HIRIP3, AL138895.1, TBILA, STARD3NL, MICAL1, ENSG00000237775, RPS28,
SNX19, TRAJ28, PEX11A, PPIP5K2, MIR4464, AC124067.1, CTBS, STS, EXOC2, AMPD2, TOX2, POLR3B, ENSG00000257488, AL162726.1, NUSAP1, EGR3, RGMA, ACKR4, TSPAN4, ASAH1, PRDM11, TACSTD2, CDIN1, ENPEP, PHKB,
LINC00908, BX284668.6, SMIM24, MACF1, MTSS1, MMP20, WHR1, FAT3, UBE2H, CAPZA1, CASP7, HSPA1B, ENSG00000256073, EPHB1, MIS12, G3BP1, NDRG4, BLZF1, OMA1, KAZALD1-DT, FARS2, ZNF451, CARD8, CCL17, SHPRH,
IL21R, CENPS, TPI1P2, MFF-DT, RUFY1, CD9, DERL1, SLC31A1, ATP5MC2, PARVG, EPM2AIP1, CNPY3, AP001412.1, VTN, GK, HEATR6, TPTE2-AS1, NSMCE2, CLUHP3, MSH5, ZBED11, IFI30, CCDC144CP, AL021807.1, RTN4IP1,
PEX39, AC096666.1, PHF8, AC007950.2, PCBP2, CHMP2B, LINC02064, ENSG00000267144, RNU6-777P, LIMCH1, DLL4, RARG, MOB3A, RNPC3, SEMA3E, FNDC3A, NT5DC4, LINC02381, ZNF25-DT, DTX3L, NSUN5, AC010487.3, RN7SL274P, ZNF71, MRPS14,
AC087623.2, ALDH3B2, LINC02202, TEX10, MBD2, ENSG00000215154, RAB39B, AP000769.2, EEF2, LMNB1-DT, TPCN1, PCNX1, MBLAC1, ZNF746, ENSG00000265257, AC020928.2, PRR4, ENSG00000273015, MYBL1, PRPF19, CFAP57, TRIM46, FAXDC2, CISD2, MELTF,
FAM174A, TYW1, FAM149DP, UQCC5, HLA-DQB1, LINC02983, ENSG00000235888, CASP5, GDAP2, RPL22, ENSG00000235189, KIRREL2, HHIP, YWHAE, RIN1, SF3B2, ELK3, MARS1, ENSG00000275294, RRAGB, AC243654.3, JUN, KIF4A, SSU72, ENSG00000280303,
RNU6-938P, MKNK2, DNAH11, RPL30P12, RAD1, SPC25, SPRTN, ENSG00000268889, ENSG00000260404, CALM1, BAZ1B, ENSG00000255992, HM13, TFDP2, PPP3CB, GATAD1, TGFBI, MIDN, MRPS35, GMEB2, HNRNPUL2, FSD2, GLRA1, AL590787.1, KLHL24,
GABRB2, FNBP4, DDX60, RIN2, SDE2, AL137802.2, TCTN1, ZFP62, ZNF23, MRPL57, TCF7L1, AC034102.3, TAOK3, ZNF318, AP1G1, POMT2, TMEM37, EFHB, DNAL1, EPB41L2, AC008494.3, EIF2D, PRRT1, ENSG00000258677, EDARADD,
GRPEL2, ALG14, OGDH, RN7SL692P, ANKIB1, ENSG00000272508, NPY6R, RPL18, CROT, NPBWR2, SGPP2, LINC02243, CEP95, SPHK1, LOC101929657, TXNDC12, CGA, CNOT2, GALC, PRKAG2, ENSG00000261431, RACK1, LOC645967, API5, TTC24,
FBXO10, DIAPH1, IFNA2, PCSK7, EIF4E2, TMEM156, ENSG00000227110, TNFAIP3, FCRL4, SMYD4, TFRC, CATSPERD, NR1H2, EFTUD2, RPL15, AC011933.4, RBSN, RPL23, ENSG00000279144, SMC2, AL117332.1, NRM, SFR1, AC010729.2, ENSG00000260861,
ENSG00000240180, GEMIN2, SLC22A23, ELF2, TAPBP, MBTPS2, COQ8A, ZNF222, ENSG00000248925, AKR1B1, PRDM10, SCN2A, MTPAP, LPAR5, ENSG00000228043, LRRC47, CD69, SUGCT, NLRC5, CNOT9, CDK11A, POP4, ACYP2, LINC00240, ENC1,
SRRM1, PPP3R1, LINC02541, AC008572.1, ENSG00000267422, LINC02219, ELP2, PCDHGA12, AC026191.1, KHSRP, TBCA, RNU6-643P, ENSG00000254699, ENSG00000270591, BMS1P1, SDAD1, ENSG00000260608, METAP1D, TRBV29-1, RGL4, TMEM130, SNORD13, AL157813.1, VPS72, UBE2Q2P1,
HOPX, ADGRD1, MTOR-AS1, TMEM230, RAPGEF5, MACROH2A1, TRIOBP, ALKBH5, RAD9A, ENSG00000233966, TRAJ43, XKRX, ENSG00000206120, ANG, NDUFA7, HES4, SPON2, FRG1BP, SEPTIN9-DT, KRT18P35, PLAGL2, MIR449C, KIAA0319L, GBA1, SASS6,
AANAT, TSC22D2, ENSG00000227623, PRKCI, USP3-AS1, SEC31A, RSF1, AC074050.2, ZNF528-AS1, ENSG00000254929, CLN3, PPP4C, SIT1, LOC124904721, ZNF16, AC027763.2, MIR4521, CACNA1A, AC020743.1, ENSG00000212127, ENSG00000239280, MICOS10, ENSG00000120709, IL18R1, SLC20A1,
TIGD1, MZT2A, CHMP2A, SNX11, CFL2, FANK1, ICAM4-AS1, CDCA3, XPNPEP1, TYW5, RNU4ATAC16P, TUT7, DIS3, SMG8, TMED2, MGRN1, RPH3AL, KRTAP12-3, CTNNBIP1, CHN2, MED31, PET100, CDC42SE2, AGL, ARFGAP2,
XPOT, SYPL1, PIGK, LINC01102, SNORD6, MAP4K3, PARN, SH3BP5L, TAOK1, TSSC4, RNU6-230P, SLC41A2, RN7SL760P, ENSG00000230807, AL161757.2, SDCBP2-AS1, ENSG00000216560, MRO, CFAP58-DT, RPL13AP20, EPB41L4B, MCRIP2, AC114760.2, PURB, AC008686.1,
ANXA2R-AS1, TRIT1, CDC42SE1, ARHGEF12, CBX5, LTN1, VNN2, TCERG1, MPDU1-AS1, SERF2, MTND3P19, NEAT1, NOL11, CALD1, CYB561A3, P2RY11, ZFAND3, AAK1, C17orf75, EVI5L, CPNE5, PDZPH1P, ENSG00000266604, CUEDC1, TENM4,
NRXN3, ZNF414, AC127002.2, MRPL35P2, PIGT, SLC22A4, NLRP3, PDK1, ALG1, BRWD3, ZDHHC1P1, AC015813.1, YBEY, RPL39L, PAOX, CCDC9B, MYLK, DSCC1, RHOQ, MARCHF7, SNHG32, ENSG00000236172, ANKUB1, SVOP, BOD1L1,
APOBEC3D, FGGY, CAMK1D, TMEM161B-DT, MGAT3, ENSG00000233723, KRT18P12, TIMM10, MKKS, ENSG00000233410, LYPLA2, SUSD6, ANKRD13C, COPE, UEVLD, GBP4, NBR1, PRSS2, FLAD1, LACTB, MTPN, ENSG00000283064, ATP6V1E1, GRASLND, TMEM67,
HSBP1, TAP2, AMACR, TRMT10C, IFT20, ENSG00000258633, ENSG00000273062, FARS2-AS2, FRRS1, PALM2AKAP2-AS1, CYP51A1, DDN, RNPC3-DT, AC027601.4, WDR53, NSMAF, NRDC, ARID4A, ENSG00000271332, PANK4, AHSA2P, AP001107.3, TARS3, SLC25A46, IRF7,
PIKFYVE, MTRFR, ZNF184, RN7SKP175, ENSG00000231881, TIPIN, NANS, SMC6, DNAJC28, LIMA1, TMEM102, G2E3P1, RAPGEF6, NACA, APOBEC3C, UBL7, P4HA2, BSG, USP13, IFT80, H2AL3, KAT6B, PTPN4, ENSG00000234789, TRAJ54,
AL449423.1, ZNF614, AL136181.1, ENSG00000182057, DDX42, ENSG00000226767, ZBTB43, DOCK10, TBC1D16, ENSG00000277324, CLCC1, VDAC1P9, VIRMA-DT, MIR4505, ZNF331, AKAP8L, ATF6, CYS1, GCNT2, DNAAF6, POGZ, CDC23, POLR2K, TAP1, ENSG00000151327,
IGKV1D-8, PIGL, EPN1, CA5BP1, PPAN-P2RY11, ADTRP, AF279873.3, ENSG00000267376, CTSS, TMEM70, DISC1, USP6NL-AS1, TCF19, ENSG00000270282, ART1, LAT2, PIAS3, PJVK, MT-ND4, USP54, LRRC57, AC007250.1, DLGAP1-AS6, NCOA3, SUCLG2,
AL022328.3, SERAC1, IER3IP1, SLC26A11, LOC124904695, ENSG00000267209, TMEM229B, PRECSIT, ARPC5, GOLGA8A, CIAPIN1, ENSG00000238063, LOC124900275, NRROS, ALKBH6, ENSG00000255073, ZNF880, SEPTIN1, BCLAF1, HLA-A, C6orf141, LITAFD, NPRL3, TEX26-AS2, POLE4P1,
RN7SKP141, AMOTL1, TAB3, RPS9, AMDHD2, MUL1, PTK6, HRAS, ENSG00000272679, PRDM10-DT, CBFB, ZPR1, M1AP, UBE2Q2P12, ARHGAP17, CEP126, COX11, CCDC33, MRAS, ZNFX1, PISD, RTCB, TAF6, MSH6, LINC00467,
RIPK4, ELMO1, H4C6, SKIL, MAGEH1, MRM1, ENSG00000197794, NIBAN1, LMAN2L, IFNGR2, AC017104.1, PARK7, TRIR, ITPKB-IT1, UPP1, ENSG00000260992, MED12L, EPB41L5, UHRF2, NEDD9, CHST3, CMPK2, LINC01623, SLAIN1, WDR54,
PANX1, JOSD2, CALM3, OFD1, MIR7153, SELENOW, PNISR, BCL7B, ENSG00000283233, C6orf52, ADRM1, UBXN6, MED18, PPM1K, RANBP1, SYNGR4, ENSG00000205105, AP5M1, AUTS2, AL355803.1, LYPLAL1-DT, ITGAE, EFCAB6-DT, ENSG00000267265, IGF1R,
HOXD11, FBXL3, MIR5195, PARG, EPB41L4A, ZBTB34, MBNL3, TRAJ27, DDX28, FERMT2, SMARCAD1, SEMA4C, GLDC, PGM2L1, LINC01547, DYRK1B, A2M, STK32C, ACTMAP, ENSG00000266473, SLC2A3, ABCB8, KRT85, AC026458.2, ENSG00000254779,
PRSS47P, RUSC1, APH1B, CALM2, RNU5E-1, DCTN4, RNF115, RNU6-304P, TMEM140, LOC100507250, LINC00237, MXI1, EMSY-DT, LOC105372143, AC008750.4, HPS4, RTEL1-TNFRSF6B, GATC, APH1A, SEC23A, ENSG00000202360, DDX39B-AS1, GPCPD1, ZNF622, ATF7IP,
ST3GAL2, SLC75A1, EBP, CFAP298-TCP10L, LOC124900554, LNCATV, AC026470.3, KIF26B, ENSG00000280326, THAP10, UBC, SLC25A45, AL359710.1, STT3A-AS1, MIR4276, MIR941-4, AC005828.2, PPP2CB, XXYLT1-AS2, COQ6, DHPS, LRRC1, TPP1, ADORA2A, FCF1,
POFUT2, AL354726.1, ZNF879, SKA2, DENND4C, AC021016.3, RUVBL1, ENSG00000268230, PRR5-ARHGAP8, AC079915.1, LOC105274304, GNAT2, KLF7, AP003472.2, ILDR1, KCNMB3, LINC01535, DDB1, RPS4X, ENSG00000213025, AC073508.3, GNRHR2, MPPE1P2, NEIL2, RMI2,
TOLLIP, SLC39A9, BAG5, DLGAP4-AS1, ACOX3, PCNX4-DT, METTL8, ENSG00000267396, RNU6-1105P, SNX29, CCL28, FNTB, ENSG00000260031, TVP23B, RNU6-88P, CELF2, LIG4, PBRM1, CRADD, RN7SKP34, FAM222A, ZNF460-AS1, SEC63, TBL1YP1, ENSG00000253552,
TOR2A, TOGARAM1, AL662844.4, ENSG00000272921, BACH2, RN7SL502P, ENSG00000235108, PRXL2B, TRERF1, ALG10, NMD3, SART3, EIF3H, RNU6-378P, ENSG00000271099, KIAA0319, TSC22D4, AC087235.2, PDLIM2, AC006483.2, GSTA4, FPGT, NFE2L1, MED10, CMTM7,
CCDC122, ENSG00000229766, TRAF3IP2, TSC1, PFKM, SEPTIN7P2, KCNIP2, GOLPH3L, TM2D1, SRSF6, GNB4, ENSG00000251675, ENSG00000178636, VASP, RIPK2, AC068389.2, AP1S2, OXA1L, ENSG00000278982, DDX46, PTPN22, AC072062.1, EI24, SEPTIN9, DXO,
ENSG00000262728, AL136982.7, IRF8, H4C8, OSCP1, TNFRSF10B, PPP1CC, MIR548AL, BATF2, XPC, ZNF785, ATP2A3, ARHGAP42, RNU6-554P, DPPA2, ENSG00000250362, LCOR, STX4, OBI1, NFX1, CCDC42, AP000777.1, STIM2, MAP1LC3B2, ZNF252P-AS1,
ZFAT, NAGPA, AL078612.1, TAL2, LIPE, RNF113A, PCDHGC3, LOC105371574, AC134349.1, USP47, BRD8, SCAPER, TIMM21, LINC01812, TG, MIS18A, LINC01210, SLC29A1, BUB1, ATP8A1, ENSG00000231170, TRAPPC10, PCGF3-AS1, PAPOLG, SLC2A11,
CCDC80, AC135048.3, LRP10, RNU6-354P, ZCCHC7, KANK1, UCHL3, ENSG00000267383, ENSG00000259466, PDXP, TTLL9, NUCKS1, OTUD4, STX6, TOR4A, CADM1, MIR365A, INKA2, RHBDF2, ERH, LINC02728, ENSG00000184068, BCAS2, HLA-DMB, SMG9,
STYXL1, GAPT, NCKAP5L, BTK, B4GALT4, ENSG00000236008, PSAP, PEX5, POLR2L, MMACHC, RN7SL36P, EDRF1-DT, TSPOAP1-AS1, BIRC3, HIP1, NUTM2A-AS1, ENSG00000231392, PACS1, CPAP, RRAGAP1, AC006450.1, AP000786.1, ZNF652-AS1, CNPY4, CCDC169,
LINC02756, ENSG00000168852, TUBA8, FAM174A-DT, RNU7-60P, SNRPB, TPST1, C21orf91, MIR1284, UQCC1, RNU1-38P, SLX4IP, GADD45B, EME1, UQCC2, XPR1, C5AR2, HDAC8, LOC101927769, ENSG00000254860, NLGN1-AS1, SNORD54, ENSG00000259595, ZNF219, ANGEL1,
NREP, LNPK, OR5AW1P, ENSG00000280232, ENSG00000242759, PACRG, GAPVD1, MIR142HG, AUP1, ENSG00000279176, SLC39A1, TBCEL, CAAP1, ZNF740, P4HB, AL355075.3, CCL5, ANKRD1, ENSG00000279591, MTOR, HSF2BP, ZBED8L, EPCIP-AS1, AL513211.1, IMP4,
SRBD1, LINC02722, RORA-AS1, PRH1-PRR4, KLHL6, BLOC1S5-TXNDC5, ENSG00000267174, PIK3CA-DT, GPR107, MED20, IGHV2-70, VAV3, C2CD3, BFSP2, ENSG00000249741, ENSG00000274430, VPS11, ENSG00000252139, MPV17L2, DNAJC16, ECPAS, ENSG00000250322, ZDHHC16, HMGA1, ZBED5,
HLA-L, MAP3K2, ZZZ3, MTF2, HSD52, GUSB, ENSG00000234174, AC145285.6, GABPB2, CD1D, AC011747.2, ZNF76, CCDC106, NACA4P, WWP1, UBA1, GALNT14, MAP2K6, PSMD14, CCDC57, CCDC71L, KIAA0586, PA2G4, RPL9P24, FGD3,
DNAJC27, LIMD2, RALGAPA2, TNRC6B, CD1C, THOC5, ENPP3, PKN1, PIAS1, PSMG4, HDAC2, NAA16, P2RY8, MS4A8, H3-3A, RNA5SP448, PRDX1, ENSG00000228639, TLK1, IL10RA, RNY3P11, ENSG00000230124, P2RX4, AC118755.1, IQGAP2-AS1,
IFNG-AS1, LRRC14B, IER5, MAN2A2, FREM2, AC021188.1, CCNE2, ABCA1, MACROD2, RN7SKP9, LOC124905170, FBXO36, MATCAP2, TMIGD3, PRMT1, Z93930.2, PHKA2, MICU2, THOC6, GFM1, TGIF2, DYNC2I2, KLHL18, CORO1A, VWA8,
PPP1R21, C15orf40, LOC102723690, ENSG00000267299, WDR45, SRSF11, ENSG00000264148, UBE2D3, EMG1-1, ENSG00000203804, MRPL40, PLAAT4, PSMC6, WDR90, ENSG00000249673, PPT2, NUTM1, GVQW3, SEMA4D, ENSG00000272556, REXO2, CCDC124, RPL17-C18orf32, AZIN1, DYRK1A,
LOC100506235, NUP37, PIGM, ATG16L2, ISG15, TMEM277P, ARL14EPL, AC109464.1, HOXB6, FHIT, ATXN7L2, CUZD1, GABARAPL1, PTPN2, CEPT1, FBXW7, ENSG00000267654, CHERP, ARGLU1, TRDD3, HCG27, NLRP4, LAMA4, AK6, CFL1P1,
ENSG00000279322, CSRP1-AS1, ENSG00000259943, AC005486.1, MLH1, ZNF212, CLPB, RPLP2P4, ENSG00000258623, SLC2A5, AL359182.1, SPDL1, TLDC2, EGR1, ZNF528, NFYA, TAF5, ENSG00000200895, ENSG00000121388, ENSG00000271430, ENSG00000203441, GGCTP1, APOO, ENSG00000228201, ENSG00000280320,
BZW2, EEF2KMT, SACM1L, PATL1-DT, PTPN18, SRSF1, SMUG1, RPS3AP41, ENSG00000213016, GYS1, MYH9, NUGGC, FOXK2, SERPINH1, KMT5B, SGTA, ADGRG5, CSK, ZNF598, CCDC141, ZNF33A, GCSAM, PHC3, SLC37A3, PGLS-DT,
MIR4269, MFNG, NAV2-AS3, MMADHC, ENSG00000235088, POLB, ENSG00000197943, ENSG00000228667, PDE6D, TRA2A, ARID1A, PIPOX, ENSG00000255872, DENND4B, ENSG00000271949, LYRM1, TMEM273, LINC02576, NALT1, GTF2IP12, MIR4482, NBEAL2, IL10, CCDC186, LOC100288637,
ARHGAP27, PNPLA7, ZFP42, GPR137B, AP005264.4, DBP, RETSAT, AP000936.1, OGFOD2, ENSG00000257221, RAE1, ATP2A2, AL645941.1, LINC02547, CXXC1, AC007485.1, AC092807.3, CD34, NDUFS7, DNAJB14, GOLM2, ENSG00000227682, NQO1-DT, DANCR, MYL11,
CNOT6L, SETX, ENSG00000254455, PHIP, FBXL17, DTNA, ARL5B, ZNF429, ENSG00000236352, FAM3C, PSMD4, CASP2, CSNK1D, RBM38, CCN2, RNU6-1084P, RASA1, RNF19A, MAP3K8, ADAM28, SIRT7, ENSG00000259838, RTBDN, ANKRD12, AL136298.1,
MS4A7, LIPA, AC008083.3, MDH1, SPIN4, BSCL2, TRMT1, C12orf75-AS1, ENSG00000225513, LLPH, GPR33, NCALD, PTGES2, SYCP2L, ELP1, ENSG00000228624, COL17A1, RPL37A-DT, IL12RB1, AQR, AL449266.1, RHBDD1, FAM120B, BAIAP3, MAPK9-DT,
TNIP1, DHTKD1, ANP32A, CD82, CENPA, DNAJC17, TRMT112, TMEM33, ENSG00000272677, YWHAH, TRNAU1AP, PDCD4, ENSG00000228161, DLST, ADAM22, LACC1, SPRR1B, AP001453.1, LPGAT1, NHP2, ATG13, DSE, MCAM, SNX3, FAABTP,
WDR43, ACSL3, SOWAHA, HMOX2, MIR4449, ENSG00000233937, RN7SL820P, MAN1A2, H4C5, PRKY, INTS1, RAD51AP2, ECHDC2, INTS4, VPS33B-DT, NRDE2, LOC124901499, TCAM1P, PNKD, TLL2, H2AC11, C10orf71, RN7SL615P, ZNF207, MAP2K2,
TMEM87B, ENSG00000214145, UNC79, MED16, PRMT5, AC145207.1, ENSG00000224418, VDAC1, ENSG00000271991, ENSG00000273345, ENSG00000197536, SMCO4, ATXN7, ENSG00000103472, DYNC2H1, FAM120AOS, TCF25, COX4I2, TBCD, FNDC11, ALG9, SUN1, RPL37A, SNRPC, THBS3,
INHBE, TANK, AC008957.3, ENSG00000267764, PARP6, PRDM15, GTF2F2, ZPBP2, INPP4B, VSIG10, ENSG00000240790, GSX1, ENSG00000261423, MRTO4, TLE3, SNX10, CUL3, COBLL1, PER2, GFI1B, ZNF827, ZNF213-AS1, KANSL2, NINJ2-AS1, BEND3,
ENSG00000272741, AC026347.1, CRISPLD1, AC011468.5, LINC00336, DENND2A, ASB2, MIR4422HG, AC026787.1, ALDOA, EPS15, SLU7, AC116025.2, SVBP, GAS2L1, IDH1, TMCC2, MRPL17, UBE2A, MIR6813, MIR7-3, ZNF443, TESK2, UFC1, DBNL,
ENSG00000272438, USP8, CFAP44, ZNF408, AC108673.2, ENSG00000233664, CEACAM21, S100A7A, ENSG00000283147, ADGRL1, KNL1, SLFN12L, LUC7L2, SCD, NGRN, MED26, LOC105373496, RNFT2, MT-TY, RPS6KA2-IT1, ZNF652, RNU6-1039P, TM6SF1, NRN1, LOC124904631,
PIK3R2, NEDD8, GPR82, SSBP3, FBH1, CCDC14, FOXK1, DUS1L, LINC01531, RNASET2, PIN1, ZNF639, ENSG00000277108, ANK3, LRRC49, TXNDC17, CRYZ, SLC39A3, ENSG00000259054, DNMT1, SMTN, ENSG00000228404, ISG20, LINC01443, AIRIM,
NBEAP2, POPDC1, AL358613.2, LOC124903852, USE1, ENSG00000260101, RAB27A, ENSG00000236274, SPHK2, LCP2, LMO7, ENSG00000179082, KMT2A, SMAD7, ENSG00000248222, RPL7A, CFAP298, NR2F2, LINC00339, AC114321.1, DGKG, HLA-DPA1, CASP9, KNSTRN, TMED8,
SMIM14, SNORA1, EMB, SGTB, NAV2-AS4, CDK12, ENSG00000226394, ITIH1, EIF2B1, SKA3, NR2F6, AC025437.5, BRPF1, FAM229B, MYL6, NSA2, CATSPER2P1, TNRC18, ADNP2, POU2F1, PHF14, PNRC1-DT, ENSG00000279748, ZFHX4-AS1, EXOSC1,
RUNDC3B, AHI1-DT, MYO1D, SMIM36, ENSG00000268790, GTF2A1, CDH11, SAMD10, C16orf54, ENSG00000267475, RUFY3, IGF2BP2, FNDC5, ELFN1-AS1, CD74, CENPS-CORT, AC007497.1, LINC02392, FTHL17, ENSG00000255641, DLG1, RNU1-19P, FBXO3, HR, BISPR,
MIR5708, DDX5, DPH7, POLR3F, WASHC2A, DOK3, RPL36A-HNRNPH2, VIPAS39, ENSG00000249085, HDAC9, APC, ENSG00000283485, MNT, AC093010.2, AP3S1, NCOA2, TTC23L-AS1, RBBP5, METTL18, RAPGEF3, ZNF45, VMA21, COX7A2, NFKBIA, PDGFD,
CDK5RAP1, SIRT5, SEPTIN8, RHOA, FAM110A, CREM, AC100778.3, STAG2, STAM, PITPNM2, DNAJC4, CLECL1P, CSTPP1, TAF15, STT3A, FANCM, UBR1, LZTR1, BTD, ENSG00000227706, RBM5, THADA, CCNI, APAF1, ENSG00000272086,
ENSG00000264070, BBS10, HSP90AA1, RHOG, DNAJC13, TNNI2, ATP6V1D, KIF2C, PHLDB1, CRY1, RPL28, CUL4A, IGFLR1, CFLAR-AS1, ENSG00000275645, NELFE, GPRC5A, TSPAN10, CLIC1, ENSG00000249572, KSR1, ADISSP, AC011816.2, CCSER2, MISFA,
LCN15, GSG1, AC016738.1, KIFC3, RIIAD1, PPARA, YJU2, C1orf74, RUBCN, MAX, OTULIN-DT, SRCAP, MARF1, SELENOT, LINC01852, CYP26A1, TCF12, ENSG00000235361, NFKBID, ATP5MG, MRPS22, MIA2-AS1, UBR2, VPS33A, C6orf120,
DENND6A-DT, SMPD4, ENSG00000279601, ALKBH3, PLEKHB2, CR2, MIR3142HG, RPS4XP16, IFIH1, TMT1A, RPS6, WDR5B, STX18-AS1, ASAP1, JMJD1C, ZC3H15, ANGPTL1, GMPR2, GARS1P1, PSD4, SNHG26, ENSG00000254131, AC023906.3, TNFAIP1, SLC12A8,
ZNF236, SLC25A53, PARD6G-AS1, MIR4530, TEPSIN, SLC7A6, LOC105371734, PLD4, DAAM2, RRP1B, ADAM15, ST20, FCHO1, MIR3124, GADL1, SMC3, CEP83, DDX49, NOX3, HELZ, GFOD2, PDXK, AK7, ABRAXAS2, AC093512.1,
ENSG00000230140, PPM1F, ACAP3, LINC01348, SF3B6, BTG2-DT, AGO2, GOLGA1, WDFY2, ASF1B, RNU6-669P, TAF4, AC005920.4, UBR5, MAP3K2-DT, DDX3Y, RNU6-1034P, SLAMF1, MKLN1, SLC35G1, MROCKI, REEP5, COPG1, FUZ, ENSG00000233806,
CSGALNACT2, TOR1AIP1, FAM43A, TIMELESS, PPP2R5E, GET4, N4BP2L2, AC078802.1, TNS3, MAP2K5, USP32, CD38, CRAT, ODAD3, IFITM1, ENSG00000171570, SACS, MIR155HG, TOPBP1, UBE2I, B4GAT1-DT, MIR1273C, MAPT, GSTCD, HYLS1
